Term: brain (part 2 of 4)
Species: Rattus norvegicus
Database: TISSUES (Jensen lab), experiments channel; confidence from 1 to 5
Description: 1: The portion of the vertebrate central nervous system that constitutes the organ of thought and neural coordination, includes all the higher nervous centers receiving stimuli from the sense organs and interpreting and correlating them to formulate the motor impulses, is made up of neurons and supporting and nutritive structures, is enclosed within the skull, and is continuous with the spinal cord through the foramen magnum. Also named encephalon. 2: A nervous center in invertebrates comparable in position and function to the vertebrate brain.
Identifier: BTO:0000142
Parent terms: part of central nervous system; part of head
Child terms with annotated genes: brain stem (3199); forebrain (3525); limbic system (3386); brain ventricle (4035)
Aspect: BrendaTissueOBO
Further genes annotated only to more specific terms: 748

Genes annotated directly: confidence 1, BodyMap; MIT, continued:
Msh3, Msh6, Msi1, Msl2, Msl3, Msl3l2, Msn, Msra, Msrb2, Mt1a, Mt2, Mta1, Mta2, Mta3, Mtap, Mtcl1, Mtcp1, Mterf1, Mterf2, Mterf4, Mtf2, Mtfmt, Mtfp1, Mtg1, Mthfd1,
Mthfd1l, Mtif2, Mtif3, Mtm1, Mtmr1, Mtmr10, Mtmr11, Mtmr12, Mtmr14, Mtmr3, Mto1, Mtor, Mtpap, Mtr, Mtres1, Mtrf1, Mtrf1l, Mtrr, Mtss1, Mturn, Mtus2, Mtx1, Mtx3, Mul1, Mus81,
Mustn1, Mvb12a, Mvb12b, Mvd, Mvk, Mvp, Mx2, Mxd1, Mxd4, Mxra7, Mxra8, Myadml2, Mybbp1a, Mycbp, Myg1, Myh14, Myl12a, Myl9, Mylip, Mylk, Mynn, Myo10, Myo16, Myo18a, Myo1b,
Myo1c, Myo1d, Myo5b, Myo6, Myo9b, Myorg, Myrf, Myrip, Mysm1, Mzf1, Mzt1, Mzt2, N4bp1, Naa15, Naa16, Naa25, Naa30, Naa35, Naa38, Naa40, Naa50, Naa60, Naaa, Nab1, Nab2,
Nabp1, Nacc1, Nacc2, Nadk, Naf1, Naga, Nagk, Naglu, Nanp, Nans, Nap1l3, Napepld, Naprt, Narf, Nars2, Nasp, Nat10, Nat14, Nat8f5, Nat9, Nav1, Nav2, Naxd, Nbas, Nbn,
Ncan, Ncapd3, Ncaph2, Ncbp3, Nck1, Nck2, Nckipsd, Ncln, Ncoa2, Ncoa3, Ncoa5, Ncoa6, Ncor2, Ndc1, Ndnf, Ndst1, Ndst4, Ndufa12, Ndufab1, Ndufaf1, Ndufaf3, Ndufaf4, Ndufaf6, Ndufaf7, Ndufaf8,
Ndufs5-ps2, Ndufv3, Necab1, Necab2, Necap2, Nectin1, Nectin3, Nedd9, Neil1, Nek1, Nek4, Nek6, Nelfa, Nelfb, Nelfcd, Nelfe, Net1, Neto1, Neu1, Neurl1, Neurl4, Neurod1, Nexmif, Nf2, Nfasc,
Nfat5, Nfe2l2, Nfia, Nfic, Nfix, Nfkb1, Nfkbia, Nfkbib, Nfkbil1, Nfrkb, Nfu1, Nfx1, Nfyb, Nfyc, Ngdn, Ngly1, Nherf1, Nherf2, Nhlrc2, Nhlrc3, Niban2, Nicol1, Nid1, Nif3l1, Nim1k,
Ninj1, Ninj2, Nip7, Nipal2, Nipal3, Nipal4, Nipsnap3b, Nit2, Nkain1, Nkain4, Nkapd1, Nkd1, Nkx6-2, Nle1, Nlgn2, Nlgn3, Nln, Nmd3, Nme3, Nme4, Nme7, Nmi, Nmnat1, Nmral1, Nmrk1,
Nnt, Noa1, Nob1, Noc2l, Noc3l, Noc4l, Noct, Nog, Nol10, Nol3, Nol4, Nol4l, Nol6, Nol7, Nol9, Nolc1, Nom1, Nop14, Nop16, Nop53, Nop9, Nopchap1, Nos1, Nos1ap, Nosip,
Notch1, Notch2, Nova1, Npas1, Npas2, Npat, Npc1, Nphp1, Nploc4, Npm3, Nppc, Npr2, Nprl2, Nprl3, Nptx2, Npy1r, Nqo1, Nqo2, Nr1d1, Nr1h2, Nr2c1, Nr2c2ap, Nr2f1, Nr2f6, Nr3c2,
Nr4a1, Nr4a2, Nras, Nrbf2, Nrde2, Nrf1, Nrg2, Nrg3, Nrip1, Nrip2, Nrp1, Nrp2, Nsd3, Nsmaf, Nsmce1, Nsmce2, Nsrp1, Nsun2, Nsun5, Nt5c1a, Nt5c3a, Nt5c3b, Nt5dc2, Nt5dc3, Nt5e,
Nt5m, Ntaq1, Ntmt1, Ntn4, Ntng1, Ntpcr, Nts, Nuak1, Nubp1, Nubp2, Nubpl, Nucb2, Nudcd1, Nudt10-2, Nudt12, Nudt14, Nudt16, Nudt18, Nudt22, Nudt5, Nudt8, Nudt9, Nufip1, Nufip2, Numa1,
Numb, Numbl, Nup107, Nup133, Nup153, Nup155, Nup188, Nup205, Nup210, Nup214, Nup35, Nup37, Nup42, Nup43, Nup50, Nup54, Nup58, Nup62, Nup85, Nup88, Nup93, Nup98, Nupr2, Nus1, Nutf2,
Nvl, Nxn, Nxpe3, Nxph3, Nxt1, Nyap2, Nynrin, Oaf, Oard1, Obi1, Ocel1, Ocln, Ocrl, Odc1, Odf2, Odr4, Ofd1, Ogdhl, Ogfod1, Ogfod2, Ogfod3, Ogfr, Olfm2, Olfml2a, Olfml2b,
Olig2, Opa3, Ophn1, Oplah, Opn3, Oprl1, Orai1, Orai2, Orai3, Orc2, Orc3, Orc5, Orc6, Ormdl2, Osbp2, Osbpl10, Osbpl11, Osbpl5, Osbpl6, Osbpl7, Oscp1, Oser1, Osgep, Osgepl1, Osgin2,
Ostf1, Ostm1, Otub2, Otud1, Otud3, Otud4, Otud7a, Otud7b, Otulin, Oxa1l, Oxld1, Oxnad1, P2rx4, P2rx6, P2ry12, P3h3, P3h4, P4ha2, P4htm, Pabir1, Pabpc4, Pacc1, Pacrgl, Pacs1, Pacsin2,
Pacsin3, Padi2, Paf1, Pafah1b3, Pafah2, Pagr1, Paics, Pak1ip1, Pak5, Pak6, Pald1, Palm2akap2, Pals1, Pamr1, Pan2, Pank1, Pank2, Pank4, Paox, Papolg, Papss2, Paqr3, Paqr4, Paqr6, Paqr9,
Pard3, Pard6a, Parl, Parm1, Parn, Parp1, Parp2, Parp8, Parva, Patj, Patl1, Patz1, Pax6, Paxbp1, Paxip1, Pbdc1, Pbx2, Pbx3, Pbxip1, Pcbd1, Pcbd2, Pcbp3, Pccb, Pcdh17, Pcdh19,
Pcdh20, Pcdh8, Pcdhb13, Pcdhb19, Pcdhb5, Pcdhb9, Pcdhga10, Pcdhga11, Pcdhga2, Pcdhga4, Pcdhga6, Pcdhga7, Pcdhga8, Pcdhgb5, Pcdhgb6, Pcdhgb8, Pcdhgc3, Pced1a, Pcgf3, Pcgf5, Pcgf6, Pcid2, Pcif1, Pck2, Pcnt,
Pcnx1, Pcnx2, Pcnx3, Pcp4l1, Pcsk5, Pcsk6, Pcsk7, Pcyox1l, Pcyt1a, Pcyt1b, Pcyt2, Pdcd11, Pdcd2, Pdcd2l, Pdcd6ip, Pdcd7, Pdcl, Pdcl3, Pde3b, Pde4a, Pde4d, Pde6d, Pde7a, Pde7b, Pde8a,
Pde8b, Pde9a, Pdf, Pdgfa, Pdgfra, Pdgfrb, Pdhx, Pdik1l, Pdk3, Pdlim4, Pdlim5, Pdlim7, Pdp2, Pdpn, Pdpr, Pds5b, Pdss1, Pdss2, Pdxk, Pdxkl1, Pdyn, Pdzd11, Pdzd2, Peak1, Peli1,
Peli2, Peli3, Pelp1, Per1, Per2, Per3, Pes1, Pet100, Pex1, Pex10, Pex11b, Pex14, Pex16, Pex2, Pex26, Pex3, Pex39, Pex6, Pex7, Pfas, Pfdn2, Pfdn4, Pfkfb2, Pfkfb3, Pgam5,
Pgap1, Pgap2, Pgap4, Pgls, Pgm2, Pgm3, Pgm5, Pgp, Pgpep1, Pgr, Pgs1, Phactr2, Phaf1, Phax, Phc1, Phc2, Phc3, Pheta1, Phf12, Phf2, Phf23, Phf3, Phf5a, Phf7, Phf8,
Phka1, Phkb, Phkg1, Phkg2, Phlda3, Phlpp1, Phlpp2, Phospho1, Phospho2, Phrf1, Phyhd1, Pi4k2a, Pias1, Pias3, Pias4, Pibf1, Pick1, Pid1, Piga, Pigc, Pigf, Pigh, Pigl, Pigo, Pigp,
Pigq, Pigs, Pigt, Pigu, Pigw, Pigx, Pigy, Pih1d1, Pik3c2a, Pik3c2b, Pik3c3, Pik3cb, Pik3cd, Pik3ip1, Pik3r2, Pik3r4, Pim2, Pim3, Pin4, Pinx1, Pip4k2a, Pip4k2c, Pip4p1, Pip5k1a, Pip5k1b,
Pip5kl1, Pir, Pisd, Pitpnc1, Pitpnm2, Pitpnm3, Pitrm1, Pkd1, Pkd2, Pkn1, Pkn2, Pknox1, Pknox2, Pla2g15, Pla2g6, Pla2g7, Plaat3, Plat, Plbd2, Plcb3, Plcd1, Plcd4, Plch1, Plch2, Plcl1,
Pld1, Pld2, Pld4, Pld5, Plec, Plekha2, Plekha3, Plekha5, Plekha8, Plekhd1, Plekhf1, Plekhf2, Plekhg1, Plekhg3, Plekhg5, Plekhh1, Plekhh2, Plekhh3, Plekhj1, Plekhm1, Plekhm2, Plekhm3, Plekho1, Plekho2, Plgrkt,
Plin2, Plk5, Plod1, Plod3, Plpp1, Plpp4, Plpp5, Plpp6, Plpp7, Plppr1, Plppr2, Plppr3, Plppr5, Pls1, Plscr3, Plxdc1, Plxdc2, Plxna1, Plxna2, Plxna4, Plxnb1, Plxnb2, Plxnc1, Plxnd1, Pmaip1,
Pmepa1, Pmm2, Pmp22, Pmpca, Pms2, Pmvk, Pnkp, Pnma2, Pnn, Pno1, Pnoc, Pnpla6, Pnpo, Pnpt1, Poc1b, Poc5, Podxl, Podxl2, Pofut1, Pofut2, Pofut4, Pogk, Poglut1, Poglut2, Poglut3,
Polb, Pold2, Pold3, Pold4, Pole4, Polg, Poll, Polr1a, Polr1b, Polr1c, Polr1d, Polr1e, Polr1f, Polr1h, Polr2a, Polr2d, Polr2j, Polr3a, Polr3b, Polr3c, Polr3d, Polr3e, Polr3f, Polr3h, Polrmt,
Pomgnt1, Pomgnt2, Pomk, Pomt1, Pomt2, Pon2, Pop5, Pop7, Por, Porcn, Pot1, Pou3f2, Pou3f3, Pou3f4, Pou6f1, Ppa2, Ppan, Ppargc1a, Ppargc1b, Ppat, Ppcs, Ppdpf, Ppfia1, Ppfia3, Ppfia4,
Ppfibp1, Ppfibp2, Pphln1, Ppie, Ppif, Ppih, Ppil1, Ppil2, Ppil3, Ppil4, Ppil6, Ppip5k2, Ppm1d, Ppm1f, Ppm1g, Ppm1h, Ppm1l, Ppox, Ppp1r13b, Ppp1r14a, Ppp1r14b, Ppp1r14c, Ppp1r15a, Ppp1r15b, Ppp1r16a,
Ppp1r16b, Ppp1r1a, Ppp1r21, Ppp1r26, Ppp1r36, Ppp1r37, Ppp2r1b, Ppp2r3a, Ppp2r3c, Ppp2r5d, Ppp2r5e, Ppp3cc, Ppp4c, Ppp4r1, Ppp4r3a, Ppp5c, Ppp6r1, Ppt2, Pptc7, Ppwd1, Pradc1, Prag1, Pramef8, Prcc, Prcp,
Prdm2, Prdm4, Prdx4, Prelid3a, Prelid3b, Prex1, Prickle1, Prickle4, Prim1, Prim2, Prkaa1, Prkaa2, Prkab1, Prkab2, Prkag2, Prkar2a, Prkar2b, Prkcd, Prkch, Prkci, Prkcq, Prkd3, Prkg2, Prkra, Prkrip1,
Prmt1, Prmt2, Prmt3, Prmt5, Prmt7, Prmt9, Prodh1, Prom1, Prorp, Prox1, Prp2l1, Prpf18, Prpf3, Prpf38a, Prpf38b, Prpf4, Prps2, Prpsap1, Prr13, Prr14l, Prr3, Prr7, Prrc1, Prrc2b, Prrg1,
Prrt3, Prrx1, Prss23, Prtfdc1, Prune1, Prxl2b, Prxl2c, Psd2, Psen2, Pskh1, Psmb10, Psmb6l1, Psmc3ip, Psmd11, Psmd3, Psmd5, Psmd9, Psme2, Psme3, Psme3ip1, Psmf1, Psmg1, Psmg2, Psmg3, Psmg4,
Psph, Ptar1, Ptbp1, Ptbp3, Ptcd1, Ptcd2, Ptch1, Ptdss2, Ptges2, Ptgfrn, Ptgr2, Ptgr3, Ptgs2, Ptmal5, Ptp4a3, Ptpdc1, Ptpmt1, Ptpn1, Ptpn12, Ptpn2, Ptpn23, Ptpn3, Ptpn5, Ptpn9, Ptpre,
Ptprf, Ptprg, Ptprk, Ptprm, Ptpro, Ptprr, Ptprt, Ptrh2, Ptrhd1, Pts, Pum1, Pum3, Pus1, Pus3, Pus7, Pusl1, Pwp1, Pwp2, Pwwp2a, Pwwp2b, Pwwp3a, Pxk, Pxmp2, Pxmp4, Pxn,
Pxylp1, Pycr2, Pygm, Pygo2, Pyroxd1, Qng1, Qpct, Qpctl, Qrsl1, Qser1, Qsox1, Qsox2, Qtman, R3hcc1, R3hdm1, R3hdm2, Rab11fip3, Rab13, Rab21, Rab23, Rab26, Rab27b, Rab29, Rab2b, Rab30,
Rab33a, Rab33b, Rab34, Rab35, Rab36, Rab39a, Rab3b, Rab3d, Rab3il1, Rab3ip, Rab40b, Rab40c, Rab43, Rab4b, Rab8a, Rab8b, Rab9a, Rab9b, Rabep2, Rabepk, Rabgap1l, Rabgef1, Rabggta, Rabl2, Rabl3,
Rac3, Rad1, Rad17, Rad23a, Rad50, Rad51d, Rad52, Rad9a, Rae1, Rala, Ralb, Ralbp1, Ralgapa2, Ralgds, Ralgps1, Ralgps2, Ranbp10, Ranbp9, Rangrf, Rap2b, Rap2c, Rapgef1, Rapgef6, Rapgefl1, Raph1,
Rarres2, Rars1, Rars2, Rasa2, Rasal1, Rasal2, Rasd1, Rasd2, Rasgef1b, Rasgef1c, Rasgrp2, Rasgrp3, Rasl10a, Rasl11a, Rasl11b, Rassf1, Rassf2, Rassf3, Rassf4, Rassf5, Rassf8, Raver1, Raver2, Rb1, Rbak,
Rbbp5, Rbbp6, Rbbp8, Rbbp9, Rbck1, Rbl2, Rbm10, Rbm11, Rbm14, Rbm15b, Rbm18, Rbm22, Rbm25l1, Rbm27, Rbm28, Rbm33, Rbm34, Rbm4, Rbm42, Rbm45, Rbm48, Rbm6, Rbm7, Rbm8a, Rbms1,
Rbms2, Rbms3, Rbmx2, Rbmxl1, Rbp1, Rbp4, Rbpj, Rbsn, Rcan1, Rcan3, Rcbtb1, Rcbtb2, Rcc1, Rcc1l, Rcc2, Rce1, rCG_33321, rCG_42402, Rcl1, Rcn3, Rcor1, Rcor1-2, Rcor3, Rdh10, Rdh13,
Rdh14, Reck, Recql, Recql5, Reep3, Rela, Repin1, Rere, Rerg, Resf1, Ret, Retreg1, Retsat, Rev1, Rev3l, Rex1bd, Rexo1, Rexo2, Rexo4, Rfc1, Rfc2, Rfc3, Rfc4, Rfc5, Rfesd,
Rffl, Rflnb, Rfng, Rft1, Rftn2, Rfx3, Rfx5, Rfxank, Rgcc, RGD1311745, Rgl1, Rgl2, Rgmb, Rgp1, Rgs12, Rgs14, Rgs19, Rgs20, Rgs3, Rgs6, Rgs9, Rhbdd2, Rhbdd3, Rhbdl1, Rhbdl3,
Rhno1, Rhobtb2, Rhobtb3, Rhoc, Rhof, Rhog, Rhoq, Rhot1, Rhot2, Rhov, Rhpn1, Ric1, Ric3, Ric8a, Ric8b, Rilpl1, Rilpl2, Rimbp2, Rimkla, Rimklb, Rims3, Rims4, Rin2, Ring1, Rint1,
Riok1, Riok2, Riok3, Riox1, Riox2, Ripk1, Ripk2, Ripor1, Ripor2, Rita1, Rlbp1, Rlf, Rlig1, Rmc1, Rmdn1, Rmdn3, Rmi1, Rmnd1, Rmp24, Rn50_10_0702.4, Rn50_13_0822.1, Rn50_13_0839.5, Rn50_1_1359.1, Rn50_X_0635.2, Rn50_X_0635.3,
Rn50_X_0691.2, Rn50_X_0714.1, Rn50_X_0744.3, Rnaseh1, Rnaseh2a, Rnaseh2b, Rnaseh2c, Rnasel, Rnaset2, Rnd3, Rnf10, Rnf121, Rnf123, Rnf126, Rnf138, Rnf139, Rnf144a, Rnf144b, Rnf149, Rnf150, Rnf152, Rnf157, Rnf166, Rnf168, Rnf169,
Rnf180, Rnf181, Rnf182, Rnf185, Rnf19a, Rnf19b, Rnf2, Rnf20, Rnf214, Rnf215, Rnf216, Rnf217, Rnf227, Rnf24, Rnf25, Rnf26, Rnf31, Rnf34, Rnf38, Rnf39, Rnf40, Rnf44, Rnf5, Rnf7, Rnf8,
Rnft1, Rnft2, Rngtt, Rnmt, Rnpc3, Rnpep, Robo1, Robo2, Rom1, Romo1, Rorb, Rp9, Rpa2, Rpa3, Rpain, Rpap2, Rpe, Rpf1, Rpf2, Rpgr, Rpgrip1l, Rpia, Rpl17-ps16, Rpl28, Rpl31l4,
Rpl6-ps1, Rpl8-ps7, Rpp14, Rpp21, Rpp25, Rpp30, Rpp38, Rpp40, Rprd1b, Rprm, Rprml, Rps19bp1, Rps27l, Rps6ka1, Rps6ka2, Rps6ka3, Rps6ka4, Rps6ka5, Rps6kb2, Rps6kc1, Rps6kl1, Rptor, Rpusd1, Rpusd3, Rpusd4,
Rraga, Rragc, Rragd, Rras2, Rrbp1, Rrm1, Rrm2b, Rrn3, Rrp1, Rrp12, Rrp15, Rrp36, Rrp7a, Rrp8, Rrp9, Rrs1, Rsbn1, Rsbn1l, Rsf1, Rsph9, Rsu1, RT1-A, RT1-CE16, RT1-M3-1, RT1-S3,
RT1-T24-4, Rtca, Rtcb, Rtel1, Rtf1, Rtf2, Rtl6, Rtn2, Rtn4ip1, Rtn4r, Rtn4rl1, Rufy1, Rundc1, Runx1t1, Rusc2, Rusf1, Ruvbl1, Ruvbl2, Rwdd1, Rwdd2b, Rwdd3, Rwdd4, Rxra, Rxrb, Rxrg,
Rxylt1, Rybp, Ryk, S100a1, S100a10, S100a4, S100a6, S1pr5, Sac3d1, Safb, Safb2, Sall1, Sall2, Samd10, Samd12, Samd14, Samd4a, Samd4b, Samd5, Samm50, Samtor, Sap130, Sap18, Sap30, Sap30bp,
Sardh, Sarm1, Sars2, Sart1, Sart3, Sash1, Sat2, Satb1, Satb2, Sav1, Saxo6, Sbf2, Sbno2, Scaf11, Scamp2, Scamp4, Scand1, Scap, Scaper, Scara3, Scarb1, Scd, Scfd2, Scly, Scmh1,
Scn3a, Scnm1, Sco1, Scpep1, Scrg1, Scrib, Scrn3, Scrt1, Scube1, Scyl1, Scyl2, Scyl3, Sdad1, Sdc2, Sdc3, Sdc4, Sdccag8, Sde2, Sdf2l1, Sdhaf3, Sdr39u1, Sec11a, Sec14l1, Sec14l5, Sec16a,
Sec22a, Sec22c, Sec23b, Sec23ip, Sec24a, Sec24b, Sec24c, Sec31a, Sec61a2, Sec61b, Sec63, Secisbp2, Sel1l3, Selenon, Selplg, Sema3a, Sema3c, Sema3e, Sema3g, Sema4a, Sema4b, Sema4d, Sema4f, Sema4g, Sema5a,
Sema6a, Sema6b, Sema6d, Senp3, Senp7, Senp8, Sephs1, Sepsecs, Septin10, Septin11, Septin9, Serac1, Serf1, Serpinb6a, Serpinb9, Serpinf1, Serpinh1, Sertad1, Sertad2, Sertm1, Sesn1, Sestd1, Setbp1, Setd4, Setd6,
Setdb1, Setdb2, Sez6l, Sf1, Sf3a1, Sf3a3, Sf3b3, Sf3b4, Sfi1, Sfmbt1, Sfswap, Sft2d1, Sfxn1, Sfxn3, Sfxn4, Sgce, Sgf29, Sgk1, Sgk3, Sgms1, Sgpl1, Sgpp1, Sgpp2, Sgsm1, Sgsm2,
Sgsm3, Sh2b1, Sh2b3, Sh2d5, Sh3bgr, Sh3bgrl2, Sh3bp4, Sh3d19, Sh3gl1, Sh3kbp1, Sh3pxd2a, Sh3rf1, Shank2, Sharpin, Shb, Shc1, Shc2, Shc3, Shd, Shfl, Shisa5, Shisa7, Shmt2, Shprh, Shroom2,
Siae, Siah1, Siah2, Sidt1, Sidt2, Sigmar1, Sik2, Sik3, Sike1, Sil1, Simc1, Sin3a, Sipa1l2, Siral1, Siral2, Sirt6, Sirt7, Skap2, Skic2, Skil, Slain2, Slbp, Slc11a2, Slc12a4, Slc12a6,
Slc13a3, Slc13a4, Slc13a5, Slc14a1, Slc15a2, Slc15a4, Slc16a11, Slc16a13, Slc16a6, Slc16a7, Slc17a5, Slc18a2, Slc18b1, Slc19a1, Slc19a2, Slc1a4, Slc20a2, Slc22a15, Slc22a23, Slc22a8, Slc24a4, Slc25a1, Slc25a10, Slc25a13, Slc25a14,
Slc25a15, Slc25a16, Slc25a17, Slc25a18, Slc25a19, Slc25a20, Slc25a26, Slc25a27, Slc25a28, Slc25a30, Slc25a32, Slc25a34, Slc25a38, Slc25a39, Slc25a40, Slc25a42, Slc25a44, Slc27a1, Slc27a4, Slc29a1, Slc2a13, Slc2a6, Slc2a8, Slc30a1, Slc30a10,
Slc30a3, Slc30a5, Slc30a6, Slc30a7, Slc31a1, Slc32a1, Slc33a1, Slc35a1, Slc35a2, Slc35a4, Slc35a5, Slc35b2, Slc35c1, Slc35c2, Slc35e1, Slc35e2b, Slc35e3, Slc35e4, Slc35f1, Slc35f3, Slc35f4, Slc35f5, Slc35f6, Slc35g2, Slc36a1,
Slc36a4, Slc37a3, Slc37a4, Slc38a10, Slc38a3, Slc38a7, Slc38a9, Slc39a11, Slc39a13, Slc39a14, Slc39a3, Slc39a6, Slc39a7, Slc39a9, Slc41a1, Slc41a2, Slc43a2, Slc44a2, Slc45a1, Slc45a4, Slc49a4, Slc4a1ap, Slc4a2, Slc4a3, Slc4a7,
Slc4a8, Slc50a1, Slc52a2, Slc5a11, Slc60a1, Slc61a1, Slc66a1, Slc67a2, Slc68a1, Slc6a13, Slc6a20a, Slc6a6, Slc6a7, Slc71a2, Slc75a1, Slc7a1, Slc7a10, Slc7a14, Slc7a3, Slc7a4, Slc7a5, Slc7a6, Slc7a6os, Slc7a8, Slc8a3,
Slc9a1, Slc9a5, Slc9a7, Slc9a8, Slc9a9, Slco2b1, Slf2, Slfn5, Slit1, Slit2, Slit3, Slitrk2, Slitrk3, Slitrk5, Slmap, Slu7, Slx1b, Slx4, Slx9, Smad1, Smad2, Smad3, Smad5, Smad7, Smap1,
Smarca1, Smarcad1, Smarcal1, Smarcc1, Smarcd2, Smarcd3, Smarce1, Smc2, Smc3, Smc4, Smc5, Smcr8, Smg5, Smg6, Smg7, Smg9, Smim1, Smim11, Smim12, Smim15, Smim17, Smim18, Smim19, Smim3, Smim45,
Smim8, Smn1, Smndc1, Smox, Smpd2, Smpd3, Smpd4, Smpdl3a, Smug1, Smurf1, Smurf2, Smyd5, Snap29, Snapc1, Snapc2, Snapc3, Snapc4, Snf8, Snph, Snrnp25, Snrnp35, Snrnp40, Snrnp48, Snrpa, Snrpa1,
Snrpb, Snrpb2, Snrpc, Snrpd3, Snrpe, Snrpf, Snrpg, Snta1, Sntb1, Sntg1, Snu13, Snupn, Snw1, Snx1, Snx11, Snx12, Snx15, Snx16, Snx18, Snx19, Snx24, Snx29, Snx30, Snx32, Snx33,
Snx7, Snx8, Snx9, Soat1, Sobp, Socs2, Socs4, Socs6, Sod3, Sorbs1, Sorbs3, Sorcs1, Sorcs2, Sorcs3, Sord, Sos1, Sos2, Sox10, Sox2, Sox5, Sox6, Sox8, Sp1, Sp4, Spa17,
Spaca6, Spag7, Spart, Spast, Spata13, Spata2, Spata2L, Spata33, Spata6, Spata7, Spats2l, Spcs2, Specc1l, Speg, Spen, Spg11, Spg21, Spg7, Sphk2, Spice1, Spin1, Spindoc, Spint2, Spire2, Spns1,
Spopl, Spout1, Sppl2a, Sppl3, Spr, Spred2, Spring1, Sprtn, Spry2, Spryd4, Spsb1, Spsb3, Sptlc1, Sptlc2, Sptssa, Sptssb, Sqor, Srbd1, Src, Srcap, Srcin1, Srd5a1, Srebf1, Srek1ip1, Srf,
Srfbp1, Srgap2, Srgap3, Srgn, Srp14, Srp68, Srp72, Srpk1, Srr, Srrd, Srrm1, Srrm3, Srrm4, Srrt, Srsf4, Srsf9, Ss18, Ssbp1, Ssbp3, Ssbp4, Ssh2, Ssh3, Ssna1, Sstr1, Sstr2,
Sstr3, Sstr4, St18, St3gal1, St3gal2, St3gal3, St3gal5, St3gal6, St6gal1, St6gal2, St6galnac4, St6galnac5, St7l, St8sia1, St8sia3, St8sia4, St8sia5, Stag1, Stam2, Stambp, Stambpl1, Stard13, Stard3, Stard4, Stard5,
Stat1, Stat2, Stat3, Stat5b, Stat6, Stau1, Steap2, Steep1, Stim1, Stim2, Stimate, Stk11, Stk11ip, Stk16, Stk17b, Stk3, Stk32c, Stk38, Stk38l, Stk4, Stk40, Stmp1, Stn1, Stom, Stoml1,
Ston2, Stox2, Strada, Stradb, Strip1, Stt3b, Stum, Stx16, Stx17, Stx18, Stx2, Stx3, Stx4, Stx5, Stx8, Stxbp3, Suco, Sufu, Sulf1, Sulf2, Sult1a1, Sult1d1, Sumf1, Sumf2, Sun1,
Sun2, Suox, Supt3h, Supt7l, Supv3l1, Surf6, Susd2, Susd4, Susd6, Sv2c, Svbp, Swap70, Swsap1, Swt1, Syap1, Sympk, Syn3, Sync, Syncrip, Syndig1l, Syngap1, Syngr2, Synj2, Synj2bp, Synpo,
Sys1, Syt10, Syt12, Syt14, Syt17, Syt3, Syt6, Syt9, Syvn1, Szrd1, Tab1, Tab2, Tab3, Tac3, Tacc2, Taco1, Tacr3, Tada1, Tada2a, Tada2b, Tada3, Taf10, Taf11, Taf12, Taf2,
Taf5l1, Taf6, Taf6l, Taf7, Taf8, Tafa2, Tafa5, Tagln, Tagln2, Tamalin, Tamm41, Tanc1, Tango2, Tank, Taok3, Tapbp, Tapbpl, Tapt1, Tarbp2, Tars1, Tars3, Tasp1, Tatdn1, Tatdn2, Tatdn3,
Tax1bp3, Tbc1d1, Tbc1d10a, Tbc1d13, Tbc1d14, Tbc1d15, Tbc1d16, Tbc1d17, Tbc1d19, Tbc1d20, Tbc1d22a, Tbc1d22al, Tbc1d23, Tbc1d25, Tbc1d2b, Tbc1d30, Tbc1d31, Tbc1d4, Tbc1d5, Tbc1d7, Tbc1d8, Tbcc, Tbccd1, Tbce, Tbcel,
Tbck, Tbk1, Tbkbp1, Tbl1x, Tbl1xr1, Tbl2, Tbl3, Tbp, Tbr1, Tbrg1, Tcaim, Tceal3, Tceal5, Tceanc2, Tcerg1l, Tchp, Tcirg1, Tcn2, Tcof1, Tcp11l1, Tcp11l2, Tcta, Tctn1, Tdg, Tdp2,
Tdrd3, Tdrkh, Tdrp, Tead1, Tecpr1, Tecpr2, Tefm, Tek, Tekt1, Telo2, Tenm2, Tenm3, Tenm4, Tent2, Tent4a, Tent4b, Tepsin, Terf1, Terf2, Terf2ip, Tesk2, Tet2, Tet3, Tex10, Tex2,
Tex261, Tfam, Tfb2m, Tfcp2, Tfdp1, Tfdp2, Tfe3, Tfg, Tfip11, Tfpi, Tgds, Tgfa, Tgfb2, Tgfbr1, Tgfbr2, Tgfbr3, Tgfbrap1, Tgm2, Tgs1, Thada, Thap11, Thap2, Thap3, Thap4, Thap7,
Them4, Them6, Thnsl1, Thnsl2, Thoc1, Thoc2, Thoc3, Thoc5, Thoc7, Thop1, Thrb, Thrsp, Thsd7a, Thsd7b, Thumpd3, Tia1, Tiam2, Tie1, Tigd2, Timcc, Timm10, Timm10b, Timm21, Timm22, Timm44,
Timm50, Timm8a1, Timm9, Timmdc1, Timp1, Tinf2, Tiparp, Tipin, Tiprl, Tjap1, Tjp2, Tk2, Tlcd1, Tlcd3a, Tlcd5, Tle1, Tle2, Tle3, Tle4, Tlk2, Tln1, Tln2, Tlnrd1, Tm2d1, Tm2d3,
Tm6sf1, Tm7sf2, Tm9sf1, Tmbim1, Tmbim4, Tmc7, Tmcc3, Tmco1, Tmco6, Tmed1, Tmed3, Tmed5, Tmed8, Tmeff2, Tmem100, Tmem107, Tmem109, Tmem11, Tmem115, Tmem117, Tmem119, Tmem120a, Tmem120b, Tmem121, Tmem123,
Tmem126a, Tmem126b, Tmem128, Tmem129, Tmem131, Tmem132b, Tmem132d, Tmem132e, Tmem134, Tmem135, Tmem141, Tmem143, Tmem144, Tmem145, Tmem147, Tmem14a-2, Tmem150c, Tmem158, Tmem161a, Tmem163, Tmem164, Tmem165, Tmem167b, Tmem169, Tmem17,
Tmem170b, Tmem175, Tmem176a, Tmem177, Tmem178b, Tmem179, Tmem179b, Tmem18, Tmem184b, Tmem185a, Tmem185b, Tmem186, Tmem19, Tmem192, Tmem196, Tmem198, Tmem200c, Tmem203, Tmem204, Tmem205, Tmem208, Tmem209, Tmem214, Tmem216, Tmem218,
Tmem219, Tmem222, Tmem223, Tmem229b, Tmem230, Tmem231, Tmem234, Tmem237, Tmem240, Tmem242, Tmem243, Tmem248, Tmem25, Tmem250, Tmem254, Tmem255a, Tmem256, Tmem258b, Tmem259, Tmem260, Tmem263, Tmem266, Tmem268, Tmem278, Tmem38b,
Tmem39a, Tmem39b, Tmem41a, Tmem42, Tmem43, Tmem44, Tmem51, Tmem60, Tmem62, Tmem63c, Tmem64, Tmem65, Tmem67, Tmem68, Tmem69, Tmem70, Tmem74, Tmem80, Tmem87a, Tmem87b, Tmem8b, Tmem9, Tmem91, Tmem94, Tmem97,
Tmem98, Tmem9b, Tmlhe, Tmod1, Tmod3, Tmpo, Tmprss5, Tmsb15b2, Tmt1a, Tmtc1, Tmtc2, Tmtc4, Tmub1, Tmub2, Tnfaip1, Tnfaip8, Tnfrsf11b, Tnfrsf19, Tnfrsf21, Tnfsf13, Tnip1, Tnip2, Tnk2, Tnks, Tnnc2,
Tnnt1, Tnnt2, Tnpo3, Tnr, Tnrc6a, Tnrc6b, Tnrc6c, Tns1, Tns2, Tns3, Tob1, Tob2, Toe1, Togaram1, Tom1, Tom1l1, Tomm40l, Top1, Top1mt, Top3b, Topbp1, Topors, Tor1a, Tor1aip1, Tor1aip2,
Tor1aip2-2, Tor1b, Tor2a, Tor3a, Tox, Tox4, Tp53bp2, Tp53i11, Tp53i3, Tp53inp2, Tp53rka, Tpbg, Tpgs1, Tpm2, Tpm4, Tpmt, Tpp1, Tpp2, Tpra1, Tprn, Tpst1, Tpst2, Tra2a, Trabd, Traf2,
Traf3, Traf6, Traf7, Trafd1, Trak1, Tram1, Tram1l1, Trappc10, Trappc14, Trappc4, Trappc5, Trappc6a, Trappc8, Trappc9, Trdmt1, Trem2, Trex1, Trhde, Trib2, Tril, Trim11, Trim13, Trim24, Trim26, Trim39,
Trim41, Trim5, Trim59, Trim65, Trim66, Trim68, Trim8, Trip11, Trip4, Triqk, Trit1, Trmt1, Trmt10a, Trmt10b, Trmt10c, Trmt13, Trmt1l, Trmt2a, Trmt5, Trmt6, Trmt9b, Trmu, Trnt1, Trpc3, Trpc4,
Trpc5, Trpc6, Trpm2, Trpm3, Trps1, Trpv2, Trub1, Tsc1, Tsc2, Tsc22d2, Tsen15, Tsen54, Tsfm, Tshz1, Tshz2, Tshz3, Tslig2, Tspan14, Tspan15, Tspan17, Tspan33, Tspan6, Tspoap1, Tspy26, Tspyl5,
Tsr1, Tsr2, Tssc4, Tstd2, Ttbk1, Ttc13, Ttc17, Ttc21b, Ttc27, Ttc39b, Ttc39c, Ttc4, Ttc8, Ttc9, Ttf1, Tti1, Tti2, Ttl, Ttll1, Ttll11, Ttll12, Ttpal, Ttyh2, Tub, Tuba8,
Tubg1, Tubg2, Tubgcp2, Tubgcp3, Tubgcp4, Tubgcp5, Tubgcp6, Tulp3, Tulp4, Tusc2, Tut1, Tut7, Tvp23a, Tvp23b, Twf2, Twnk, Twsg1, Txlna, Txlng, Txndc11, Txndc17, Txndc5, Txnl4b, Txnrd1, Txnrd2,
Tyk2, Tymp, Tyms, Tyrobp, Tysnd1, Tyw1, Tyw2, Tyw3, Tyw5, U2af1, U2af1l4, Uaca, Uap1, Uap1l1, Uba2, Uba5, Uba6, Ubac1, Ubac2, Ubald2, Ubap1, Ubap2l, Ubash3b, Ube2a, Ube2d1,
Ube2e1, Ube2g2, Ube2q2l, Ube2r2, Ube2z, Ube3b, Ube4a, Ube4b, Ubfd1, Ubn1, Ubn2, Ubox5, Ubp1, Ubqln2, Ubqln4, Ubr7, Ubtd1, Ubtd2, Ubtf, Ubxn11, Ubxn2a, Ubxn2b, Ubxn4, Ubxn6, Ubxn7,
Ubxn8, Uchl5, Uck1, Uck2, Uckl1, Ufl1, Ufm1, Ufsp1, Ugcg, Ugdh, Uggt1, Uhrf2, Uimc1, Ulk1, Ulk2, Umps, Unc119, Unc13b, Unc45a, Unc50, Unc5b, Unc5c, Unc5d, Unc79, Unk,
Upf1, Upf2, Upf3a, Upf3b, Uprt, Uqcc1, Uqcc3, Uqcc4, Uqcc6, Uqcrb, Urb1, Uri1, Urm1, Urod, Uros, Usf3, Usp1, Usp10, Usp12, Usp13, Usp16, Usp19, Usp2, Usp20, Usp21,
Usp24, Usp25, Usp27x, Usp28, Usp29, Usp3, Usp30, Usp35, Usp36, Usp37, Usp38, Usp39, Usp40, Usp42, Usp45, Usp48, Usp53, Usp6nl, Uspl1, Ust, Utp11, Utp14a, Utp15, Utp20, Utp23,
Utp25, Utp3, Utp4, Utp6, Utrn, Uvrag, Uxs1, Uxt, Vac14, Vamp4, Vamp8, Vars1, Vars2, Vash1, Vasp, Vat1, Vav3, Vbp1, Vcam1, Vcan, Vcf1, Vcl, Vegfa, Vegfb, Vezf1,
Vezt, Vgll4, Vhl, Vip, Vipas39, Virma, Vkorc1, Vma22, Vmac, Vps13d, Vps18, Vps26a, Vps26c, Vps33b, Vps35l, Vps36, Vps37a, Vps37b, Vps37d, Vps45, Vps51, Vps53, Vps54, Vps72, Vps9d1,
Vrk1, Vrk3, Vsir, Vstm2b, Vstm2l, Vstm5, Vtn, Vwa1, Vwa3a, Vwa5al1, Vwa5b2, Vwc2l, Vwf, Wars1, Wars2, Washc3, Washc5, Wasl, Wbp1l, Wbp4, Wdfy1, Wdfy2, Wdr11, Wdr12, Wdr17,
Wdr18, Wdr19, Wdr20, Wdr24, Wdr26, Wdr3, Wdr33, Wdr35, Wdr36, Wdr41, Wdr43, Wdr44, Wdr45, Wdr46, Wdr48, Wdr5, Wdr53, Wdr59, Wdr70, Wdr73, Wdr74, Wdr75, Wdr81, Wdr83, Wdr91,
Wdsub1, Wdtc1, Wee1, Wfdc1, Wfs1, Whrn, Wipf1, Wipi1, Wipi2, Wnk2, Wnk3, Wnt7a, Wnt7b, Wrap53, Wrap73, Wrnip1, Wwc1, Wwc2, Wwc3, Wwox, Wwp2, Wwtr1, Xab2, Xiap, Xkr4,
Xkr6, Xpc, Xpnpep1, Xpnpep3, Xpo5, Xpo6, Xpo7, Xpr1, Xrcc1, Xrcc4, Xrcc5, Xrcc6, Xrn1, Xrn2, Xtbd1, Xxylt1, Xylt2, Yae1, Yap1, Yars2, Ybx1, Ybx3, Ydjc, Yeats2, Yeats4,
Yes1, Yif1a, Yipf1, Yipf2, Yipf3, Yipf5, Yju2, Yju2b, Ylpm1, Yod1, Ypel1, Ypel2, Yrdc, Ythdc2, Ythdf1, Ythdf2, Yy1, Zbtb14, Zbtb16, Zbtb17, Zbtb2, Zbtb21, Zbtb22, Zbtb24, Zbtb25,
Zbtb34, Zbtb38, Zbtb39, Zbtb40, Zbtb43, Zbtb44, Zbtb45, Zbtb46, Zbtb47, Zbtb5, Zbtb6, Zbtb7a, Zbtb7b, Zbtb8os, Zbtb9, Zc3h10, Zc3h12b, Zc3h12c, Zc3h13, Zc3h18, Zc3h3, Zc3h4, Zc3h6, Zc3h7a, Zc3h8,
Zc3hc1, Zcchc14, Zcchc2, Zcchc24, Zcchc3, Zcchc8, Zcrb1, Zdbf2, Zdhhc1, Zdhhc13, Zdhhc14, Zdhhc16, Zdhhc21, Zdhhc22, Zdhhc24, Zdhhc3, Zdhhc5, Zdhhc6, Zdhhc7, Zdhhc8, Zdhhc9, Zeb1, Zfand1, Zfand2a, Zfand2b,
Zfand4, Zfhx4, Zfp1, Zfp105, Zfp110, Zfp111, Zfp12, Zfp120, Zfp128, Zfp13, Zfp133, Zfp142, Zfp157, Zfp18, Zfp182, Zfp189, Zfp2, Zfp212, Zfp213, Zfp219, Zfp239, Zfp24, Zfp251, Zfp26, Zfp263,
Zfp267, Zfp276, Zfp277, Zfp28, Zfp280c, Zfp282, Zfp286a, Zfp287, Zfp292, Zfp316, Zfp317, Zfp318, Zfp319, Zfp322a, Zfp324, Zfp326, Zfp329, Zfp330, Zfp335, Zfp346, Zfp35, Zfp354a, Zfp354c, Zfp367, Zfp37,
Zfp382, Zfp384, Zfp385a, Zfp385b, Zfp385d, Zfp386, Zfp394, Zfp395, Zfp397, Zfp398, Zfp40, Zfp407, Zfp410, Zfp414, Zfp422, Zfp423, Zfp426, Zfp428, Zfp444, Zfp449, Zfp451, Zfp46, Zfp462, Zfp496, Zfp507,
Zfp511, Zfp512, Zfp512b, Zfp513, Zfp518b, Zfp521, Zfp523, Zfp532, Zfp536, Zfp551, Zfp560, Zfp563, Zfp57, Zfp598, Zfp606, Zfp608, Zfp609, Zfp61, Zfp623, Zfp629, Zfp639, Zfp652, Zfp653, Zfp654, Zfp658,
Zfp667, Zfp668, Zfp672, Zfp687, Zfp688, Zfp692, Zfp709, Zfp715, Zfp719, Zfp729, Zfp746, Zfp748, Zfp770, Zfp771, Zfp777, Zfp787, Zfp799, Zfp800, Zfp804a, Zfp821, Zfp827, Zfp830, Zfp831, Zfp84, Zfp846,
Zfp865, Zfp868, Zfp869, Zfp870, Zfp874b, Zfp9, Zfp9-2, Zfp90, Zfp949, Zfp952, Zfp955a, Zfp956, Zfp958, Zfpl1, Zfpm2, Zfr2, Zfta, Zftraf1, Zfx, Zfyve1, Zfyve16, Zfyve19, Zfyve21, Zfyve27, Zfyve28,
Zgpat, Zhx2, Zkscan1, Zmat1, Zmat3, Zmat4, Zmiz1, Zmpste24, Zmym1, Zmym3, Zmym4, Zmym6, Zmynd10, Zmynd19, Zmynd8, Znf48, Znf740, Znf768, Znf846, Znfx1, Zng1a, Znhit1, Znhit2, Znhit3, Znhit6,
Znrd2, Znrf1, Znrf2, Zpr1, Zrsr2, Zscan18, Zscan21, Zswim1, Zswim3, Zswim5, Zswim6, Zswim7, Zup1, Zxdc, Zyx, Zzef1, Zzz3

Genes annotated directly: confidence 0, MIT (1066):
9030612E09Rikl, A0A096MJZ4_RAT, A0A0G2JZE1_RAT, A0A0G2K2F9_RAT, A0A0G2KB28_RAT, A0A0H2UHT7_RAT, Aanat, Abcc3, Abcc6, Acbd5-2, Acot5, Acot6, Acp5, Acr, Actg2, Actrt3, Adam8, Adamts7, Adamts8, Adcy4, Adgrd1, Adra2b, Adrb2, Agrp, Agtr1a,
Agtr2, Ahnak2, Ahsp, Aim2, Ak8, Ak9, Albfm1, Aldh3a1, Alkal2, Allc, Alox12, Alpg, Alpk2, Alpk3, Alx3, Alx4, Amn, Amy1, Angptl6, Ankdd1b, Ankrd1, Ankrd45, Anks4b, Anpep, Aoc3,
Ap1m2, Apobr, Apoc4, Apol11a, Apol9a, Arhgap8, Arhgef16, Arl5c, Armh1, Arsi, Art4, Artn, Asb9, Ascl2, Asgr2, Asmt, Aspdh, Aspg, Atn1, Atoh8, Atp10b, Atp6v1e2, Aunip, Avpr1a, Baiap2l2,
Bard1, Barhl1, Bcl2l15, Bcl3, Bdkrb2, Best3, Bfsp1, Bfsp2, Bglap, Bhlha15, Birc3, Birc5, Bmal2, Bmp15, Bmp2, Bmp5, Bpifa5, Bpifb4, Bricd5, Bst1, Btbd16, Btc, Btla, C10h16orf89, C130050O18Rikl,
C14h5orf52, C16h10orf53, C17h6orf52, C1h11orf86, C1h16orf54, C1qtnf6, C1qtnf7, C1rl, C20h10orf105, C3ar1, C4a, C4b, C5ar1, C5ar2, C5h1orf210, C5h1orf94, C5h6orf163, C5h8orf89, C9h6orf141, Calca, Calcb, Calr4, Capn12, Capn3, Capn6,
Casz1, Catsperd, Ccbe1, Ccdc116, Ccdc121, Ccdc158, Ccdc162, Ccdc166, Ccdc3, Ccdc33, Ccdc42, Ccdc68, Cckar, Ccl17, Ccl21, Ccl5, Ccm2l, Ccn1, Ccn4, Cd101, Cd109, Cd163, Cd22, Cd244, Cd300le,
Cd37, Cd40, Cd52, Cd6, Cd68, Cd70, Cdca3, Cdh23, Cdh3, Cdk1, Cdk15, Cdkn2b, Cdt1, Cela3b, Cenpe, Cenph, Cenpi, Cenpm, Ces5a, Cfap184, Cfap45, Cfap77, Chad, Chaf1b, Chchd4-ps1,
Chct1, Chia, Chmp4c, Chp2, Chrna6, Chrnb1, Chrnb3, Chrnb4, Chst14, Cilp, Cilp2, Cimap1c, Cimap3, Cish, Ckap2, Clcnkb, Cldn19, Cldn3, Cldn34e, Cldn4, Cldn9, Clec18a, Clec2d2, Clec4a, Clrn1,
Clspn, Cngb1, Cnksr1, Cnn1, Cnr2, Cntd1, Col13a1, Col26a1, Col7a1, Col9a1, Colec11, Colq, Comp, Crb1, Crb2, Crb3, Creb3l1, Crhr2, Cryaa, Cryba4, Crybg1, Crygd, Csf2rb, Ctf1, Cthrc1,
Ctrb1, Ctrc, Ctse, Cubn, Cxcl10, Cxcl6, Cxcr1, Cyp26a1, Cyp2d1, Cyp2s1, Cysltr2, Cytl1, D3Z884_RAT, D3Z9B3_RAT, D3ZAK6_RAT, D3ZE63_RAT, D3ZEI0_RAT, D3ZG03_RAT, D3ZGS7_RAT, D3ZHU9_RAT, D3ZJD4_RAT, D3ZJY5_RAT, D3ZKG6_RAT, D3ZLH9_RAT, D3ZM68_RAT,
D3ZRI8_RAT, D3ZS22_RAT, D3ZS61_RAT, D3ZT53_RAT, D3ZT78_RAT, D3ZTK5_RAT, D3ZV50_RAT, D3ZVH2_RAT, D4A0S2_RAT, D4A201_RAT, D4A3P7_RAT, D4A4G9_RAT, D4A861_RAT, D4A8M5_RAT, D4A9Q3_RAT, D4AA21_RAT, D4AAL7_RAT, D4AAY6_RAT, D4AD70_RAT, D4AEJ0_RAT, Dach2, Dcaf12l2, Ddx21-ps1, Def6, Dgcr2,
Diablol1, Dipk2b, Diras3, Dkk2, Dlec1, Dlg5l4, Dlgap5, Dll4, Dlx2, Dlx5, Dmbx1, Dmc1, Dmrta2, Dmrtb1, Dnaaf19, Dnaaf3, Dnaaf8, Dnali1, Dnmt3b, Dok3, Dram1, Draxin, Drc11, Drc7, Drd5,
Dsp, Dusp23, E9PTN6_RAT, E9PU78_RAT, E9PU86_RAT, Eaf2, Eda2r, Eef2kmt, Efcab15, Efcab3, Efna4, Egr2, Elf4, Enkd1, Eno2, Enpp3, ENSRNOP00000043270, Enthd1, Epgn, Epha2, Epyc, Erbb2, Erich6, Esr1, Esr2,
Eva1c, Evc2, Evpl, Ewsr1, Exoc3l2, Exoc3l4, F1LME6_RAT, F1LTW8_RAT, F1LVW2_RAT, F1LWD2_RAT, F1M040_RAT, F1M0K6_RAT, F1M1E7_RAT, F1M1Y1_RAT, F1M3Y3_RAT, F1M706_RAT, F1M825_RAT, F1M8Z3_RAT, F1M923_RAT, F2rl1, F8WFL6_RAT, Faim, Fam114a1l1, Fam167a, Fam216b,
Fam229a, Fam240b, Fam24b, Fap, Fas, Fblim1, Fbn2, Fbp2, Fbxl7, Fbxl8, Fbxo17, Fbxo39, Fbxo48, Fcgbp, Fcgr2a, Fcmr, Fcrl1, Fermt1, Fev, Fgf10, Fgf21, Fgf5, Fgf7, Fgr, Fhad1,
Fhl3, Fkbp6, Flt4, Fmo2, Fmo3, Fmo5, Fndc1, Foxa1, Foxa2, Foxb1, Foxc2, Foxd1, Foxf1, Foxm1, Foxr1, Foxr2, Fpr3, Frem3, Fscn2, Fsip1, Fstl3, Ftcd, Ftl1l2, Fut1, Fut2,
Fut4, Fut7, Fxyd2, Gabrr1, Gabrr2, Galnt12, Galnt15, Galnt3, Gast, Gata3, Gbp6, Gbx2, Gckr, Ggt1, Ghsr, Gimap1, Gimap5, Gins1, Gipc3, Gja5, Gkn2, Gldn, Gli2, Glis1, Glod5,
Glp1r, Gmnc, Gnat1, Gpc2, Gpr143, Gpr156, Gpr15lg, Gpr3, Gpr31, Gprc5a, Gramd2a, Grap, Grap2, Grb7, Greb1, Grhl3, Grin3b, Grm6, Grpr, Gsap, Gtf2ird1, Gtse1, Guca2a, Gucy1b2, Gxylt2,
Hbq1b, Hcar1, Hcar2, Hcrtr1, Hdac1l, Hes7, Hhat, Hhex, Hif3a, Hira, Hist1h2af, Hist2h2aa2, Hlx, Hmgn5b, Hpn, Hpse2, Hrc, Hs3st6, Hsd17b1, Hsd17b14, Hsh2d, Hspa1a, Hspb2, Hykk, Ibsp,
Icos, Ifgga2l2, Ifit1, Ifnlr1, Igbp1b, Igdcc3, Igf2bp2, Igflr1, Igfn1, Ighm, Igsf9, Ikzf1, Il17b, Il1rl1, Il21, Il22ra2, Il23a, Il25, Il2ra, Il2rg, Inava, Inka1, Ints1, Iqgap3, Irs3,
Irx1, Irx2, Irx3, Irx5, Irx6, Itga2b, Itgal, Itgb3, Izumo1, Jak3, Kash5, Katnal2, Kazald1, Kcne4, Kcnip2, Kcnk16, Kcnk5, Kcnn4, Kcp, Khdc1, Kiaa0040, Kif20b, Kif4a, Kifc1, Kirrel2,
Kiss1r, Klc3, Klf1, Klhl30, Klhl33, Klhl35, Klhl38, Klhl40, Klhl41, Klk8, Knstrn, Kpna2l1, Krt1, Krt19, Krt7, Krt77, Ky, Lad1, Lamb3, Large2, Lat, Lbp, Lcn2, Ldoc1, Lemd1,
Lgals5, Lgals7, Lhx3, Lingo4, Lipg, Lipm, Llgl2, Lmx1a, Lmx1b, LOC100360244, LOC100360933, LOC100362384, LOC100364509, LOC100909797, LOC100910336, LOC100911361, LOC100911911, LOC102548326, LOC103691230, LOC103691261, LOC108349745, LOC120099854, LOC297756, LOC302192-3, LOC362863
